Organism: Homo sapiens
Source: MSigDB 2026.2.Hs, Human Phenotype Ontology

Members (34):
- ERCC3 (ERCC excision repair 3, TFIIH core complex helicase subunit)
- LBR (lamin B receptor)
- XPA (XPA, DNA damage recognition and repair factor)
- CCN2 (cellular communication network factor 2)
- NBN (nibrin)
- GLA (galactosidase alpha)
- CAV1 (caveolin 1)
- CTC1 (CST telomere replication complex component 1)
- SMAD4 (SMAD family member 4)
- ATM (ATM serine/threonine kinase)
- PEX6 (peroxisomal biogenesis factor 6)
- RNF168 (ring finger protein 168)
- SETX (senataxin)
- MASP1 (MBL associated serine protease 1)
- IRF5 (interferon regulatory factor 5)
- PCNA (proliferating cell nuclear antigen)
- LRRC8C (leucine rich repeat containing 8 VRAC subunit C)
- XPC (XPC complex subunit, DNA damage recognition and repair factor)
- CCR6 (C-C motif chemokine receptor 6)
- SASH1 (SAM and SH3 domain containing 1)
- NAGA (alpha-N-acetylgalactosaminidase)
- LIG1 (DNA ligase 1)
- GDF2 (growth differentiation factor 2)
- GNAQ (G protein subunit alpha q)
- ERCC5 (ERCC excision repair 5, endonuclease)
- PTEN (phosphatase and tensin homolog)
- KIAA0319L (KIAA0319 like)
- HLA-DRB1 (major histocompatibility complex, class II, DR beta 1)
- ACVRL1 (activin A receptor like type 1)
- ENG (endoglin)
- ERCC2 (ERCC excision repair 2, TFIIH core complex helicase subunit)
- ERCC4 (ERCC excision repair 4, endonuclease catalytic subunit)
- CTSA (cathepsin A)
- DDB2 (damage specific DNA binding protein 2)

Set: HP_MUCOSAL_TELANGIECTASIAE
Mucosal telangiectasiae. Telangiectasia of the mucosa, the mucous membranes which are involved in absorption and secretion that line cavities that are exposed to the external environment and internal organs. [https://orcid.org/0009-0006-4530-3154]
Exact source: HP:0100579
